Organism: Mus musculus
Source: Gene Ontology annotations
Aspect: biological process
Evidence codes: IGI genetic interaction; IMP mutant phenotype

Genes annotated directly (7):
- Dab1 (disabled 1): acts upstream of or within, IGI with Rnf7 PMID:24210661; IMP (occurs in cerebellum layer; results in movement of Purkinje cell) PMID:9338785 | involved in, IMP PMID:9338784
- Rnf7 (ring finger protein 7): acts upstream of or within, IGI with Dab1 PMID:24210661; IMP PMID:24210661
- Ctnna2 (catenin alpha 2): involved in, IMP PMID:12089526; IMP PMID:12123610
- Socs7 (suppressor of cytokine signaling 7): acts upstream of or within, IMP PMID:24210661
- Rere (arginine glutamic acid dipeptide (RE) repeats): acts upstream of or within, IMP PMID:24466353
- Cul5 (cullin 5): acts upstream of or within, IMP PMID:24210661
- Rbfox2 (RNA binding protein, fox-1 homolog (C. elegans) 2): acts upstream of or within, IMP (occurs in cerebellum) PMID:22357600

GO term: radial glia guided migration of Purkinje cell
The migration of postmitotic a Purkinje cell along radial glial cells from the ventricular zone to the Purkinje cell layer.
Identifier: GO:0021942
Parent terms: is a hindbrain radial glia guided cell migration
